microRNA set: astrocyte activation involved in immune response (GO:0002265)
Species: Rattus norvegicus
Database: miEAA, GO Annotations indirect mature

microRNAs (1):
- rno-miR-195-5p
